Organism: Homo sapiens
Source: MSigDB 2026.2.Hs, Human Phenotype Ontology

Members (14):
CACNA1S, GABRA3, KCNE3, KCNJ18, KCNJ2, KCNJ5, LAMP2, MPV17, PEX1, PEX6, PLEC, SCN4A, SIL1, UBE3B

Set: HP_MUSCLE_FLACCIDITY
Muscle flaccidity. A type of paralysis in which a muscle becomes soft and yields to passive stretching, which results from loss of all or practically all peripheral motor nerves that innervated the muscle. Muscle tone is reduced and the affected muscles undergo extreme atrophy within months of the loss of innervation. [https://orcid.org/0000-0002-0736-9199]
Exact source: HP:0010547
